Organism: Macaca mulatta
Source: Gene Ontology annotations
Aspect: biological process
Evidence codes: IBA biological aspect of ancestor; IEA electronic annotation

Genes annotated directly (5):
- BRSK1 (BR serine/threonine kinase 1): involved in, IBA; IEA
- SDCCAG8 (SHH signaling and ciliogenesis regulator SDCCAG8): involved in, IEA; IBA
- STK11 (serine/threonine kinase 11): involved in, IEA; IBA
- PRICKLE1: involved in, IBA; IEA
- FAM89B (family with sequence similarity 89 member B): involved in, IBA; IEA

Genes annotated directly: involved in, IBA (10):
- RHOU (ras homolog family member U)
- RHOV (ras homolog family member V)
- PARD3B
- RHOQ (ras homolog family member Q)
- CDC42 (cell division cycle 42)
- PARD3
- PRKCI (protein kinase C iota)
- PRKCZ (protein kinase C zeta)
- RHOJ (ras homolog family member J)
- BRSK2 (BR serine/threonine kinase 2)

Genes annotated directly: involved in, IEA (11):
- A0A1D5QGH4
- ALPK2 (alpha kinase 2)
- ARF6 (ADP ribosylation factor 6)
- ARL14 (ADP ribosylation factor like GTPase 14)
- CLASP1 (cytoplasmic linker associated protein 1)
- CLASP2 (cytoplasmic linker associated protein 2)
- CRB2
- EPHB1 (EPH receptor B1)
- MARK2 (microtubule affinity regulating kinase 2)
- PHLDB2 (pleckstrin homology like domain family B member 2)
- RAB11FIP2 (RAB11 family interacting protein 2)

Further genes annotated to more specific terms (56):
- A0A5F7ZUN3
- AMOT (angiomotin)
- AMOTL1 (angiomotin like 1)
- ANKFN1 (ankyrin repeat and fibronectin type III domain containing 1)
- ARHGEF2 (Rho/Rac guanine nucleotide exchange factor 2)
- CAMSAP3 (calmodulin regulated spectrin associated protein family member 3)
- CCDC66 (coiled-coil domain containing 66)
- CCL19 (C-C motif chemokine ligand 19)
- CCL21 (C-C motif chemokine ligand 21)
- CDK5RAP2 (CDK5 regulatory subunit associated protein 2)
- CENPA (centromere protein A)
- CRTAM (cytotoxic and regulatory T cell molecule)
- DCTN1 (dynactin subunit 1)
- DOCK7 (dedicator of cytokinesis 7)
- ENKD1 (enkurin domain containing 1)
- FBF1 (Fas binding factor 1)
- FERMT1 (FERM domain containing kindlin 1)
- FRMD4A (FERM domain containing 4A)
- FRMD4B (FERM domain containing 4B)
- FSCN1 (fascin actin-bundling protein 1)
- GJA1 (gap junction protein alpha 1)
- GOLPH3 (golgi phosphoprotein 3)
- GPSM1 (G protein signaling modulator 1)
- GPSM2 (G protein signaling modulator 2)
- HDAC3 (histone deacetylase 3)
- HTT (huntingtin)
- ITGB1 (integrin subunit beta 1)
- KAT5 (lysine acetyltransferase 5)
- LLGL1
- LLGL2
- MAPRE1 (microtubule associated protein RP/EB family member 1)
- MISP (mitotic spindle positioning)
- MOS (MOS proto-oncogene, serine/threonine kinase)
- MSN (moesin)
- MYO18A (myosin XVIIIA)
- MYO9A (myosin IXA)
- NDC80 (NDC80 kinetochore complex component)
- NDE1 (nudE neurodevelopment protein 1)
- NDEL1 (nudE neurodevelopment protein 1 like 1)
- NHERF1 (NHERF family PDZ scaffold protein 1)
- NSFL1C (NSFL1 cofactor)
- NUMA1 (nuclear mitotic apparatus protein 1)
- OPHN1 (oligophrenin 1)
- PAFAH1B1 (platelet activating factor acetylhydrolase 1b regulatory subunit 1)
- PKHD1 (PKHD1 ciliary IPT domain containing fibrocystin/polyductin)
- RHOA (ras homolog family member A)
- SH3BP1 (SH3 domain binding protein 1)
- SIPA1L3 (signal induced proliferation associated 1 like 3)
- SKA1 (spindle and kinetochore associated complex subunit 1)
- SKA2 (spindle and kinetochore associated complex subunit 2)
- SKA3 (spindle and kinetochore associated complex subunit 3)
- SPDL1 (spindle apparatus coiled-coil protein 1)
- SYNE4 (spectrin repeat containing nuclear envelope family member 4)
- TRAF3IP2 (TRAF3 interacting protein 2)
- UBXN2B (UBX domain protein 2B)
- ZW10 (zw10 kinetochore protein)

GO term: establishment of cell polarity
The specification and formation of anisotropic intracellular organization or cell growth patterns.
Identifier: GO:0030010
Synonyms: cell polarization
Parent terms: is a establishment or maintenance of cell polarity
Child terms with annotated genes: establishment of lymphocyte polarity (5); establishment of cell polarity involved in ameboidal cell migration (3); establishment of neuroblast polarity (1); establishment of spindle orientation (32); establishment of monopolar cell polarity (11); establishment of bipolar cell polarity (1); establishment of epithelial cell polarity (16)
